# Lipid storage myopathy

Organism: Homo sapiens
Source: Enrichr library Rare Diseases AutoRIF ARCHS4 Predictions
Set type: genes associated with a disease
Resource: https://amp.pharm.mssm.edu/geneshot/

Genes (200):
SMYD1, MYORG, RETSAT, ACSS2, CPTP, LRRC2, ACADS, LDHD, PTP4A3, ANKH, ASB2, LRRC14B, TMEM38A, PGM1, PLPP7, FHL3, TNNC2, XIRP2, TPCN1, SLC38A10, ASB10, PPDPFL, TNNC1, RNF123, SMCO1,
UNC45B, CMYA5, PPP1R3C, COQ8A, MYBPC2, MIB2, ANXA11, TACC2, CSRP3, TRIM54, TMBIM1, MAN2C1, ACHE, FHL1, COX6A2, CKM, MAOB, MYO18B, MYOM2, MYL3, OPTN, MYADML2, ACSL1, FBXO40, ATP2A1,
C10orf71, RILP, SMPX, MFN2, NEB, ANKRD23, SYPL2, PROB1, HSPB6, KIF1C, FOXO4, MYPN, HDAC10, ADSS1, TNS2, MYBPC1, DHRS7C, NT5C1A, SHISA4, ADPRHL1, GPT, RPL3L, GPD1, SMTNL1, YBX3,
CLUH, WDTC1, TCEA3, OBSCN, PYGM, ALPK3, ECHDC2, ACACB, GAK, SYNM, STYXL2, MYOM1, RP11-766F14.2, EHBP1L1, STAC3, CH17-472G23.4, TOM1, MYH2, PGAM2, ANKRD2, FITM1, SCN4A, SYNPO, AQP7, DNASE1L1,
MYOM3, FYCO1, DUSP29, SPTB, HJV, TRDN, CASQ1, TMOD4, DNM2, PRKACA, TTN, GPD1L, JPH2, TRIM63, ZNF865, SH3BGR, TNNI2, HHATL, ENO3, PEBP4, LDB3, KLHL38, HRC, TMEM52, FBP2,
PERM1, CCDC69, TXLNB, CORO6, ACTN2, OGDH, SRL, SMTNL2, ACADVL, KLHL41, RYR1, HSPB7, LMOD2, MYOT, MKNK2, MYO18A, ACTA1, KLHL21, WDR81, NRAP, HSPB8, RPL7P3, SGCG, CLIC5, TNNT3,
ZSWIM8, MAPKAPK2, FXYD1, TCAP, SNTA1, CKMT2, PPP1R12B, SVIL, PDE4DIP, DCAF8, STBD1, AGPAT2, APOBEC2, MB, CAND2, DCAF6, ESRRA, FASTK, KLHL40, SPEG, SLN, PPP1R3A, SGCA, MYOZ1, ABRA,
RAD23A, PFKFB1, TNNT1, ACO2, MYH7, FBXW5, CACNA1S, LRRC39, MYLK2, AC013461.1, DUSP13B, ENGASE, DES, PDLIM3, GMPR, ANAPC2, CRAT, KLHL31, RXRA, AMPD1, MYF6, PACSIN3, GAMT, TNS1, CA3
